Gene list: PMC6138639-41467 2018 6247 MOESM4 ESM.xlsx-S1 1 ZZZ3 ChIP-seq peaks-Genebody ZZZ3
Species: Homo sapiens
Database: Enrichr library Rummagene transcription factors
Study: PMC6138639
Set type: gene sets mined from supplementary tables of open-access papers
Resource: https://rummagene.com/

Genes (564):
AAR2 ABRAXAS1 ACOT9 ACSF3 ADGRA2 ADGRL1 ADGRL2 ADPRHL1 AEBP2 AGK AGO3 AHSA1 AKIRIN2 ALG10 ALG10B ALG3 ALKBH3 ANAPC5 ANKLE2 ANKRD40 ANTKMT AP3D1 APEX1 APOE APP
AQR ARL6IP4 ARPC1A ATG5 ATPAF1 ATXN7L2 AURKAIP1 AZIN1 B4GALT7 BAG5 BAZ1B BAZ2A BBS1 BCAT2 BCKDHA BLOC1S3 BLOC1S6 BMS1 BRF1 BRF2 BRWD3 CACNA1A CAPN2 CAPNS1 CCAR2
CCDC57 CCDC77 CCDC97 CCNC CCNE1 CCNE2 CCT4 CCT7 CCT8 CDCA4 CDH22 CDK5RAP1 CDKN2A CEACAM19 CFAP298 CHAF1A CHAF1B CHN2 CLOCK CLSPN CNBP COMMD2 COPS7B COQ3 CPPED1
CPSF1 CRCP CSNK1D CSNK1E CSTPP1 CTDSP2 CYREN DBX2 DCAF10 DCHS2 DCP1A DDX1 DDX11 DDX11L8 DDX12P DDX55 DGCR8 DHX33 DLGAP4 DMAP1 DNAJC2 DPAGT1 DPH7 DPP9 DPY19L4
DRAP1 DRG2 DSTYK DTX2 DUS1L DYNC1H1 E2F1 E2F3 E2F5 ECHDC1 EDC4 EDRF1 EEF1A1 EEF1A1P5 EEF1G EEF2 EEFSEC EID2 EID2B EIF2D EIF3D EIF3F EIF3K EIF4A2 EIF4G1
EIF4G3 EIF4H EMC4 EMC8 EML2 ERGIC2 ERH ERI1 EXD2 EXO1 EXOSC2 EXOSC3 EXOSC4 EZH2 FAIM FANCA FANK1 FBL FBXL14 FBXL15 FBXO22 FBXO46 FBXO5 FBXW8 FEM1B
FEN1 FGFBP3 FGFR1OP2 FRA10AC1 FZD1 GALNT13 GALNT4 GBA1 GBP1 GBP2 GBP3 GEMIN7 GFUS GIPR GLO1 GOLGA3 GOLM2 GOSR2 GPI GRB2 GRPEL2 GTF3C3 GTF3C5 GXYLT1 H2AC4
H2AC8 H2AZ1 HDAC8 HIGD2A HIGD2B HIRA HMG20B HNRNPA1 HNRNPA1L2 HNRNPA1L3 HNRNPL HOXB3 HSF2 HUS1 ICMT IGF2BP2 IMPA1 INO80B INSR INTS14 INTS5 IPPK ISY1 ISY1-RAB43 ITPKC
JRK KAT2A KCNMA1 KCTD8 KDM4A KHDRBS1 KIF22 KIF27 KLHL20 KNSTRN KRR1 LAS1L LMAN2 LRFN1 LRRC8A LSG1 LSR LTV1 MACF1 MAD1L1 MAD2L2 MAN1A2 MAN2C1 MAP2K5 MBTPS2
MCAT MCM2 MCM3 MCM6 MCM7 MCRIP1 MDGA1 MECOM MED18 MED23 MEIG1 MEIS2 METTL15 METTL15P1 METTL27 MFSD12 MIGA2 MINPP1 MKLN1 MKRN2 MKRN3 MLLT3 MNAT1 MPDU1 MPHOSPH10
MPLKIP MRPL1 MRPL16 MRPL3 MRPL39 MRPL40 MRPL44 MRPL48 MRPL51 MRPL58 MRPS22 MRPS31 MSL2 MTCL3 MTERF4 MTG1 MTHFD2L MTIF2 MTMR9 MTRF1 MTRR MUC3A MUC3B MYBL1 MYBL2
NAA20 NDUFA11 NDUFAF1 NDUFB3 NDUFB7 NDUFS7 NELFB NFIA NFIC NFKBID NKAP NKIRAS2 NMNAT1 NOL12 NOSIP NR1H2 NR2F1 NSD2 NSFL1C NTM NUDCD3 NUDT19 NUMBL NUP210 NUP54
NXN OPA1 OTUD7B PANK2 PCNA PCTP PCYT1A PDCD10 PDCD2 PDGFB PDRG1 PDXK PEMT PGAM5 PGK1 PHF20 PHF21A PHRF1 PIGL PIGQ PLA2G7 PLEKHM3 PNN POC1B-GALNT4 POC5
POLD3 POLR1B POLR1E POLR3B POU3F2 PPHLN1 PPID PPM1H PPP2R2A PRDM6 PRIM2 PSMF1 PTP4A1 PTPN21 PUF60 PUM1 PUS10 PXK PYURF QPCTL RAB11FIP3 RACK1 RAP1GAP2 RAP2C RBBP9
RBL1 RBM28 RBM42 RELB RESF1 RFC2 RFC4 RFX3 RGS9BP RNF220 RNF4 RNF6 RNPS1 RPL10A RPL11 RPL12 RPL13 RPL15 RPL17 RPL18 RPL24 RPL26 RPL26L1 RPL27 RPL29
RPL3 RPL31 RPL32 RPL36 RPL37 RPL37A RPL37AP8 RPL38 RPL5 RPL6 RPL7 RPL7L1 RPL8 RPLP0 RPLP0P6 RPS10 RPS14 RPS15 RPS15A RPS16 RPS19 RPS2 RPS3 RPS3A RPS4X
RPS6 RPS7 RPS8 RRP15 RSBN1 RSPH3 RTTN RUVBL1 SAMD4B SAP30L SAR1B SCAND1 SDHAF3 SEC11A SEC13 SELENOH SEMA3A SERTAD1 SETD6 SF3A3 SF3B3 SF3B6 SHARPIN SLC17A5 SLC27A5
SLC33A1 SLC35A3 SLC35H1 SLC39A13 SLC39A3 SLU7 SMG8 SMIM11 SMIM20 SMYD2 SNRNP27 SNRPB SNX16 SOX4 SOX5 SPAG8 SREK1IP1 SRP19 SRRT STARD3 STK10 STK3 STOML2 STX16 STX6
TACO1 TARS2 TBC1D13 TBC1D19 TCEA1 TCP1 TDP1 TDRD12 TECPR1 TECPR2 TEDC1 TEFM TGFB1 THEM4 TIMM50 TM9SF3 TMA16 TMEM128 TMEM129 TMEM145 TMEM222 TMEM242 TMEM245 TMEM41A TMEM60
TMEM68 TMEM69 TMEM91 TNPO1 TNPO3 TOMM5 TOP3A TOP3B TOR1AIP1 TOR3A TP53INP2 TPTEP2-CSNK1E TRAPPC9 TRDMT1 TRIM56 TRMU TRPM8 TSEN15 TSEN54 TSLIG3B TSSC4 TTC23L TTC4 TTLL9 TUBB2A
TUBGCP3 TUFM TUT1 TVP23B TVP23C TVP23C-CDRT4 TXN2 TXNDC9 U2AF2 UBE2I UBE2V2 UBIAD1 UNG UQCC6 USP1 USP39 USPL1 UTP3 VASP VCPIP1 VGLL4 VPS13B VPS25 VPS39 VPS45
VPS51 WDR24 WDR25 WDR31 WDR36 WDR62 WDR77 WRNIP1 XRCC3 YBEY YEATS2 YJU2 YLPM1 ZC3HC1 ZER1 ZFP30 ZFP62 ZFR ZHX1 ZMPSTE24 ZNF180 ZNF250 ZNF367 ZNF384 ZNF398
ZNF410 ZNF462 ZNF526 ZNF574 ZNF579 ZNF580 ZNF622 ZNF623 ZNF668 ZNF770 ZNF790 ZNF846 ZSCAN22 ZXDC
